Organism: Mus musculus
Source: TFLink, small- and large-scale evidence (part 2 of 6)

Targets, continued:
Zfp11, Rpp14, Man2a2, Omd, Nudcd3, Plch1, Tbr1, Sp140, Zan, Trdv5, Arhgef12, Ptrh2, Calhm6, Tigd2, Or52n2, Fam222b, Gm9376, Gucy2g, Homer2, Cbx6, Bcap29, Mrpl13, Pcgf2, Slc8a3, Trav7-5,
Pde9a, Foxn1, Chtf18, Prmt2, Ero1b, Phkb, Ripply2, Elof1, Cst11, Ngp, Apobec3, Mup20, Ttc9b, Gm28374, Qng1, Ntmt2, Or52a33, Fzd3, Cd69, Mrgprf, Fpr-rs6, Gm21411, Pdia2, Adam9, Wfdc2,
Thsd7b, Acod1, Or5p1, Paqr8, Brca2, Xcr1, Ssxb10, Atxn10, Lim2, Aqp6, Zcchc4, Chchd2, Cbx5, Bbs10, Apex2, Zbtb7c, Rbm5, Pnpla6, Mrpl44, Ubxn8, Atxn3, Tent4b, Cpa2, Iqcf6, Tax1bp1,
Snx20, Pfkfb3, Enpp4, Tmem208, Ark2c, Tdpoz4, Trappc6b, Fancl, Nudt15, Or8c8, Tubb5, Prl, Pigx, Prdm14, Uox, Lce1d, Zfhx3, Or5b24, Nalcn, Or51f23, Smim13, Or55b4, Tsen54, Cntnap4, Drap1,
Kcnip4, Eya4, Pcmtd1, Supt6, Cyp2c29, Cuedc2, Synpo2l, Irx3, Hoxd12, Fance, Tex16, Arpc5l, Gpr135, Nos1ap, Pnpla8, Sybu, Casp14, Aspm, Nfe2l2, Gm38303, Dbndd1, Vsig10, Slc25a33, Acoxl, Ralbp1,
Pop7, Lix1, Slc5a11, Irf9, Gdpgp1, Zmynd11, Arhgef5, Ufd1, Bdh1, Abcc4, Gm10643, Cplane1, Dpm1, Dmrtc1b, Gm20449, Atp6v0a1, Pja1, Edn1, Trmt9b, Zfp24, Pdzd2, Lsm10, Ppp2r5c, Peli1, Tnfrsf17,
Ccnd1, Adipor2, Ccm2, Psg25, Dyrk2, Fate1, Mtco2, Igf2bp3, Zp2, Or6c65, Inpp5f, Dguok, 4933411G06Rik, Prickle1, Or51t4, Kat2a, Tmeff1, Ahsa1, Rbm12b2, Krt35, Yy1, Pfkfb4, Dcaf12, Apold1, Pofut1,
Tlr2, Spag17, Rbm22, Hspb6, Smurf1, Or5b12b, Rab28, Mogs, Fermt2, Heatr6, Znrd2, Or8g55, Krtap10-26, Tspan3, Mtf1, Ovgp1, Phlda3, Gm5269, R3hcc1, Wfdc5, Or8b4, Acyp1, Or2g25, Traj43, Pcdhgb2,
Ct47, Retnlg, Ralb, Gnai3, Ribc2, Hccs, Or5k15, Knop1, Zmym5, Hoxd13, Pld2, Ccn6, Zfp608, Trim12c, Hoxc9, Map3k11, Adamts12, Abcc8, Vasn, Raet1d, Pidd1, Zc3h4, Dnajb9, Lingo1, Azin1,
Hint2, Serpinb9d, Retsat, Yju2b, Rbsn, Rnf146, H2ac22, Col9a3, Zfp182, Smyd5, Pnrc2, Chrna3, Uap1, Rsph3b, Kcnk5, Cdc40, Clic5, Trpc1, Gm20517, Ubl5, Ngb, Fdps, Rergl, Vps13a, Cep112,
Nsun4, Or4k15b, Frmd4b, Gnptg, Dzip1, Tespa1, Celf2, Cort, Prkcb, Impdh1, Nudt8, Cnih1, Tmem171, C2, Wwp1, Klri2, Bltp3b, Lcn12, Cd3e, Kifap3, Nynrin, Bbs9, Ago3, Slc39a14, Arsg,
Rpl35a, Chad, Dll3, Ube2e1, Ckap5, Erp44, H2al1k, Lhx6, Dync2i1, Spem1, Dnajc16, Kcnb2, Prss55, Haus3, Frg1, Cma1, Hspa9, Wbp2, Kdm3a, Stpg3, Cdc42ep4, Atosa, Fhit, Arl10, Lrrc40,
Gcdh, Sbp, Nexn, Scaf1, Sec23ip, Gspt2, Ttc9, Ralyl, Pabpc1l, Fezf1, Pip4k2a, Tollip, Podnl1, Ift140, Esr1, Eif3l, Acat3, Manbal, Pkmyt1, Tcap, Aoc2, Scn5a, Cd8b1, Slc26a8, Ric8b,
Mb21d2, Igkv15-103, Wwox, Rasgef1c, Col6a1, Fam234b, Aifm2, Kcnv1, Nup62cl, Faxdc2, Kcnip2, Snph, Zbtb8a, Rad51d, F10, Set, Vegfb, Fn3krp, Pik3ip1, Zdhhc18, Actr8, Txndc5, Fnd3c2, Scgb1b27, Or2a12,
Cc2d2a, Pold4, BC048507, Bdh2, Ccny, Fam131b, Fhl2, Ppia, Rbm15, Sh3rf3, 4933427D06Rik, Gchfr, Lpo, Nrg2, Folr1, Irf6, Uvrag, Ddx41, Washc2, Mast2, Cyp2g1, Zbtb49, Bloc1s2, Vps72, Rnf149,
Sox30, Mylip, Trf, Or5p73, Spink2, Ppp1r18, Bik, Arl6ip5, Spats2l, Mtfr1, Shh, Erich3, Nmb, Krtap10-27, Vps4a, Gpr85, Trav9-2, Arl15, Hk3, Cry1, Ehhadh, Ascl3, Cga, Lrrc71, Lect2,
Aff1, Hint3, Depdc1a, Uckl1, Zfp367, Kif22, Rnf151, Fam163a, Rbpms, Phf21a, Tprkb, Gm42906, Igkv4-53, Alg1, Cd24a, Mroh6, Zfp764, Sall3, Havcr1, Sh3bp5, Ephx3, Hps6, Socs5, Hcrt, Or51v8,
Cracr2a, Snx8, Ccdc17, Serpinb1c, Trp53inp1, Krtap12-21, Lrrc4b, Jkamp, Snapc1, Snrpa, Arid5a, Tjp2, Ccdc157, 1700056E22Rik, Tns3, Dennd1c, Vmac, Lce1c, Lrrc39, Mmp25, Foxn3, Dnah14, Il17re, Trim11, H3c1,
Supt5, Reep1, Sowahb, Slc44a4, Aldh1a3, Pabpc4l, Usp19, Crybg2, Npb, Cyp2t4, Zmym4, Fam234a, Ccnj, Ckm, Commd6, Abtb1, Axin1, Armcx4, Dcun1d2, Epha6, Paf1, Herc1, Adamts14, Zfp346, Prp2,
Nck2, Hsd3b7, Bckdhb, Ift38, Clec1b, Slc25a15, Wdr5b, Padi1, Chdh, Gm13287, Shmt1, Vmn2r4, Mss51, Spatc1l, 1700008P02Rik, Pcdhb1, R3hdml, Orm2, Taf8, Tnc, Tle3, Pola2, Tecr, Zranb2, Wfdc21,
Ap3d1, Ptpn5, Yae1d1, Traj21, Or4d5, Rai1, Ceacam15, Tpr, Cyb561d2, Usp40, Defb4, Polr3g, Tti2, Vmn2r124, Flg2, Schip1, Raph1, Zfp597, Zfyve26, Hsbp1, Actb, Nhsl1, Rnaseh2a, Sltm, Otud7a,
Sarnp, Patj, Dlx2, Pdzd4, Ppp1r13b, Eif1, Smim8, Tuba8, Gzmf, Ppfibp2, Emilin2, Pym1, Nlgn2, Or5h17, Gse1, Or5d41, Sos1, Rnd3, Slc51a, Ncam1, Dek, Ndst4, Crybg3, Cuzd1, Rassf7,
Ccdc158, Dync2h1, Ralgapa2, Rack1, Rab3gap2, Tpo, Uchl5, Col15a1, Sec14l2, C3, Zfp804b, Adcy6, P2ry4, Acat2, Cox7a1, Pgghg, Nol12, Parp9, Cdc45, Malrd1, Yipf5, Gm29094, Osbp2, Aadacl4fm2, Lrrc8e,
Myadml2, Pcdhb9, Defb28, Or5ac21, Txnl1, Nkx1-1, Sgk1, Ifit3, Adgrl4, Mbl1, Lamtor3, Tmem79, Caskin2, Rprm, Naip2, Zfp28, Mien1, Usp20, Sys1, Stmn4, Mrap2, Igkv4-90, Pfn2, Zc2hc1b, Adgra2,
Ndufa7, Mrps24, Slbp, Ahcyl1, Ppp1r14c, Etnppl, Mamdc2, Gngt2, Snapc4, Cttnbp2, Ankrd1, Ppm1k, Nktr, Habp4, Ism2, Ruvbl1, Cfap100, Map2k5, Vmn2r11, Pax8, Ptger4, C1ql1, Dctn4, Piezo1, Cisd3,
Xntrpc, Fgf16, Cd79a, Il9r, Terf1, Tyms, Tmod3, Npc1, Lime1, Gmpr2, Hip1r, Pdzk1, Tmem11, Or10s1, Apoa5, Napsa, Abcg5, Zfp583, Ciita, Pi4ka, Klra1, Chrm5, Ighv1-11, Pgf, Pgk2,
Tas2r136, Pigh, Mrln, Mesp1, Mief1, Dnajc13, Chtf8, Qrich1, Hace1, Bmp7, Magi3, Ddx10, Atg7, Bola1, Rabif, Or13a24, Arhgap28, Uimc1, Krt88, Fam171a2, Gpr141b, Apol7b, Fdxr, Psma3, Jak2,
Ptpn18, Zpld2, Sbno2, Cep128, Pdia5, Gbe1, Usp12, Gxylt1, Lcn5, Or14j9, Or51a39, Krtap5-2, Tnfaip6, Pnpla5, Capn2, Hand1, Hnrnpa0, Polb, Crkl, Gm4792, Drc10, Orc3, Drg2, Csgalnact2, Shcbp1,
Serpinb10, St6galnac1, Evi2a, Ccr6, Jph3, Xkr6, Mto1, Rpl36-ps4, Sez6l2, Slc39a9, Adam22, Ogfod3, Cars1, Pkhd1, Igkv5-48, Sp9, Ceacam16, Tax1bp3, Gm10718, Nme1, Gemin8, Edaradd, Tmem74b, Ak4, Sbspon,
Adam10, Wdfy1, Slc25a4, Nsg2, Tmem86b, Chga, Smim33, Mesp2, Or5h25, B3gat2, Mylk, Mgam, Med13, Ddx19a, Usp42, Fbxo47, Saa3, Irak4, Klhl23, Or4c15, Basp1, BC035947, Cdk19, Sdhb, Mettl5,
Plscr2, Lgals8, Spag9, Atf3, Gm21992, Itgam, Smco2, Kcnc4, Rbak, Ms4a10, Bace1, Efnb1, Poldip3, Dlc1, Lims2, Fam170b, Npl, Cyc1, Ipo11, Trbv16, Gdpd3, Stard10, Ube2d3, Arhgap17, Fmo6,
Or9g3, Or2w1b, 8030474K03Rik, Ybx2, Tars3, Cdc25b, Fxr1, Slc6a18, Ebpl, Gm13090, Rtf2, Cdnf, Zc3h12b, Pla2g6, Cxcl2, Faap24, F13a1, Gm21149, Eeig1, Txnl4a, Rgs18, Pigl, Scrn2, Tbx2, Mllt3,
Srsf12, Pla2g2e, Efnb3, Lrig3, Clvs1, Csnk1a1, Zfyve1, Hoatz, Upf3b, Ifi213, Tor1b, Marf1, Cat, Phtf1, Cyp1b1, Adgrf5, Septin14, Myo18b, Pten, Lyar, Tlr7, Cables2, Snx14, Gm10337, Derl2,
Hoxb2, Garin5b, Akt1, Lrrc32, Itga11, Ackr2, Arhgap15, Tmod1, Sh3bgr, Carmil2, Actg2, Capns2, Synpo2, Ankrd45, Bola3, Gpr12, Calr, Dmbx1, Mcur1, Gm17268, Yju2, Ccdc191, D6Ertd527e, Iqsec1, Sult2a4,
Ankef1, Psmb7, Asgr1, Svbp, Krt1, Slc38a11, Crisp3, Ppp1r7, Or5b101, Kif5a, Fgf7, Hoxa9, Trpv3, B3gnt2, Pir, Hbs1l, Zfp184, Sfxn2, Ssr3, Uqcrh, Gm10032, Exd1, Rev3l, Prg4, Rmnd5a,
Cd200r1, Lsm1, Rsrp1, Neil3, Tmem240, Irak1bp1, Alg12, Cnih2, Rae1, Pcdhga4, H2-T27, Sass6, Dzip3, Nmu, Slc4a9, Crybg1, Copg2, Pcdha1, Impg1, She, 4930558K02Rik, Syt12, Zfp971, Htra2, Igsf23,
Arhgap36, Gm10153, Cyp2ab1, G6pd2, Akap11, Gm20509, Rin1, Abcg3, Sox4, Sema6c, Sel1l, 2310079G19Rik, Saxo2, Trip10, Iqcb1, Tram1, Mag, Dennd6a, Tm6sf2, Atxn1l, Atp6v1b1, Smarcad1, Trav7-1, Csn3, Hint1,
Smagp, Map2k2, Rapgef1, Sowahd, Gm17662, Gle1, Prr15, Lemd1, Commd1b, Epg5, Cyp51, Cnot10, Sgip1, Abca1, Lyl1, Gpr165, Aoc1l2, Prickle4, Taar1, Trav5-4, Adm, Sdhaf4, Fam243, Plscr1l1, Cbx2,
Vps26c, Cd9, Ndufa12, Pus3, Ces1c, Arrb1, Rxra, Hes5, Mitd1, Gla, Ntmt1, Cav3, Tdrd6, Dcaf1, Abraxas2, Casc3, Slc14a1, Abcg2, Or8b49, Ifnl3, Nalf2, Gramd4, Adamts7, Adgrd1, Tnfsf12,
Naip6, Mageb16, Dhx40, Vgll2, Kif21b, Ighv5-6, Daam1, Tbc1d10b, Rpl13, Tinagl1, Arsi, Pou3f2, Cby3, Ywhah, Ces1b, Zfp383, Col8a2, Gm9955, Or51a7, Art4, Prex2, Snrnp48, Ints14, Mideas, A230072I06Rik,
Gap43, Asxl1, Fev, Actr2, 9130213A22Rik, Tle2, Ugt1a2, AY074887, Ccdc121, Ddit3, Arhgap9, Arsj, Slfn8, Commd7, Pygm, Gcg, Entr1, Zfp648, Igkj5, Kctd14, Ppp2ca, Or4k37, Cenpc1, Pwwp3b, Stard8,
2610318N02Rik, Bco2, Tmem70, Cpt2, Nhej1, Cemip2, Agap2, Dgkk, Cluh, Rpl10l, Slc35c1, Tsr2, Grm5, Phf24, Wnk4, Gata1, Mphosph8, Sh2b1, Atox1, Prickle3, Prl3d1, Neu4, Glo1, Zfp442, Umod,
Msgn1, Rnase9, Nyap1, Rtkn2, Abcc6, Cib2, Ift20, Ggact, Tnfrsf18, Cntnap1, Gbp7, Sparc, Hpf1, Tprn, Zcwpw1, Vmn1r33, Msi2, Amy1, Ift54, Zfp110, Trav6-2, Tpp2, Tmem167b, Efcab5, Gm5800,
Upp1, Mcts1, Fmc1, Nat2, Drc5, Or10p21, Mei1, Rhno1, Tgm5, Itpripl2, Paxx, H2-T5, Dynll1, Dennd2b, Dst, Ptpn9, Slc16a11, Reep5, Rfx1, Cyfip1, Zc3h11a, Zfp273, 4930518I15Rik, Oasl1, Aaas,
Nipsnap1, Pcif1, Sec61b, Zfp317, Ly6k, Ess2, Abhd18, Nlrp6, Acadsb, Lct, Nup58, Mpz, Plrg1, 2410002F23Rik, Fam216a, Eif2ak3, Csn1s2b, Esyt2, Rpap3, A1cf, Med31, Atp12a, Cdcp1, Itgad, Ercc5,
Cxcl10, B020011L13Rik, Fkbp5, Ccdc77, Rtl6, Cts6, Sh2b3, Or4c12b, Incenp, Tmem98, Prkch, Obi1, Gpr155, Xkr4, Fuom, Foxd2, Atp8a2, Kcnj5, Inhbc, Uba5, Tnnt2, Ncf2, Or1o3, Uvssa, Haus1,
Prg2, Adam17, Glg1, Impact, Mlec, Ttyh3, Mdm2, H2ac25, Ssr1, Add2, Bcl11a, Birc7, Fhip1b, Tmem181a, Mlf2, Ighv7-3, Podxl2, Gm20379, Tomm70a, Aldh7a1, Yy2, Lama2, Yrdc, Csnk1g3, Dennd11,
Vmn2r72, Atn1, Hdac10, Gm20538, Pde1c, G3bp1, C1qtnf7, Pou3f1, Mrtfb, Mettl21e, Pals1, Defb21, Scgb2b2, Apaf1, Mix23, Ginm1, Speer4a1, Col1a1, Serpine2, Ccdc181, Mterf1b, Xcl1, Or51a6, Dagla, Rpl7,
Lpar5, Gm10800, Lgr4, Zfp446, Herpud1, Erp29, Slc1a5, Obox8, Agtrap, Or2w4, Xrcc4, Mettl8, Slc7a14, Tmem160, Clec2m, Kif15, Phldb3, Nkx2-4, Cacnb1, Rnf145, Or9s27, Gria4, Ier3ip1, Khdrbs2, Bach1,
Dcdc2b, Pcdha3, Npffr2, Lbr, Kdm5b, Ibtk, Ap5m1, Glyr1, Lhfpl2, Fbxo42, Tnnt3, Lhx4, Pick1, Epn1, Flywch2, Htr2b, Slco2a1, Mafb, Cyp19a1, Tet3, Shroom3, Dnajb7, Pcsk5, Rapgef3, Treml2,
Fam135a, Kcns2, Cox18, Gemin6, Idi1, Mrto4, Rras, Klhdc2, Zfp788, Tgfbi, Pcdhac1, Rbbp6, Kank4, Dnajc25, Tubgcp2, Rrm1, H1f9, Bbs12, Mrpl57, Hspb7, Fsip2l, Spock1, Ehmt2, Klra6, Micall2,
Nr2f1, Vmn2r108, Krtap12-22, S100b, Vwce, Acer3, Kmt2b, Gpr152, Mylk3, Jpt2, Nsmce1, Mns1, Gm10945, Prkar2b, Cers4, Cnrip1, Rab37, Gm17364, Kcnmb4, E230025N22Rik, Glp1r, Aggf1, Ep400, Exoc1, Bloc1s1,
Ica1, Vat1l, Pp2d1, Gpsm1, Adamts1, Zfp87, Peds1, Pwwp3a, Gtf2ird2, Eya2, Jak3, Gm10717, Prlr, Dse, Oxld1, Cep192, Esp36, Kcnj11, Themis2, D3Ertd751e, Klrb1, Msantd5f6, Fundc2, Dgke, Or8b50,
Wee1, Mcmbp, Snap47, Ndfip2, Cherp, Gpr161, Npbwr1, Snx13, Aspg, Tppp2, Slc35d1, Maob, Spata7, Bicd1, Igfl3, Ssh3, Borcs6, Mzt1, Utp18, Gm17482, Or10k2, Or8c15, Lcn9, Fbxo45, Atp6ap1l,
Paip1, Zfp935, Ift70a1, Pla2g15, Myh14, Kcng1, Nrep, Glis3, Clcn6, Acrbp, Alkbh1, Golga7b, Lamp2, Desi1, Trdv2-1, Ikbip, Brix1, Nectin1, Rhbdf2, Cfap161, Igfbp1, Svs6, Slc16a12, Dus1l, Cenpp,
Rbm34, Amfr, Nmrk2, Abraxas1, Chuk, AY761185, Slc46a1, Peg3, Gpr101, Vwf, Armc3, Orc4, Gjc3, Ms4a7, Atf7ip, Dlg5, Or2r11, Tdrd12, Phyh, Sin3a, Ogfod1, Arsk, Omg, Ect2l, Pgap6,
Cox4i1, Ap1s2, Defb39, Tsen15, Capn1, Vmn2r68, Cd68, Cfl2, Efna1, Etv5, Zfp551, Bicdl2, Rasgef1a, Igkv6-23, Ube2i, Rab3d, Slc4a5, Or8b42, Grhl1, Lactb, Pcdha4, Scg3, Mipep, Wipf2, Gon4l,
Dennd3, Parp10, Gm266, Or5k16, Guca1a, Taar7f, Or8h7, Sox5, Wdr41, Ngef, Mcee, Zfp668, Serpinb9c, Sox8, Wdr33, Rad1, Ccdc106, Pmf1, Gm21249, Gigyf2, Zfp931, Fancc, Klk13, Rasa1, Hoxd1,
Neurod6, Nxf7, Bfar, Igha, Lrit3, Mef2c, Sf3a2, Cflar, St18, Pik3c2g, Tmem177, Cdr2l, Or10a3n, Tcta, Foxo6, Cd274, Pth2r, Ncapg2, Ankrd68, Cyp26a1, Bacc1, Nacc2, Sdf4, Smim14, Ino80d,
Phlda1, Card14, Aldh5a1, Slc36a4, Or8b35, S100a14, Ftmt, Matn2, Pdpn, Gabra5, Prkd3, Or3a1c, Calca, Naa15, Mcf2l, Maml2, Nipal2, Hkdc1, Or5p58, Brf1, Tbx4, Sdhaf3, Lgals3, 4930513O06Rik, Col7a1,
Ndufaf3, Rhov, Uhmk1, Atp2c2, Emid1, Emc6, Ramp1, Trbv20, 4930555F03Rik, Has2, Tcl1b2, Hp, Nfasc, Cacfd1, Cmtm1, Slc9c1, Wnt10a, Hnrnph2, Inf2, Muc21, B430305J03Rik, Orai2, Gm867, Hoxa2, Gltp,
Drc11l, Kctd4, Slc38a10, Kcmf1, Tbc1d20, Wtap, Fabp4, Kitl, Sdsl, Apol8, Baat, Aldh3b3, Vmn2r14, Tmem213, Cyp2d26, Map2k1, Pth2, Iigp1c, Rnf167, Tspo2, Mab21l4, Pafah2, Msrb3, Nol4, Efr3b,
Col25a1, Htatip2, Tcaim, Tmprss11e, Ccnq, Slc28a2, Rtf1, Pam16, Eif3c, Ciart, Clcn3, Mapre3, Erv3, Dis3l2, Med27, Or4a76, Aebp2, Ppih, Galnt15, Sec24b, Ctsl, Spag6, Atp5f1e, 6030498E09Rik, Prph2,
Klhl34, Or8d6, Acaa1a, Gp5, Glis1, Med1, Polr1has, Igkv12-44, Dnai4, Ncln, Mllt1, Pcyox1, Ciao1, Frem3, Pcsk6, Poc1b, Usp34, Zfp280d, Plin5, Mypn, Or8g51, Cog8, Ighv1-23, Txnrd2, Prkab2,
Hoga1, Cdc42se1, Gnl3l, H2-Q7, Gadd45g, App, Taar7d, Trappc6a, Ncf1, H2ac7, Cacna2d1, Pdlim3, Smco1, Plaat3, Or5b96, Zfp239, Zyx, Parp2, Bdkrb1, Dpp7, Ntrk2, Rbfox1, Ctnna3, Cenpb, Meiosin,
Or2ag17, Nrxn1, Emilin1, Anapc1, Hspe1, Msrb1, Npm2, Acap1, Chid1, Acot1, Sidt2, Pdxp, Top1mt, Mfap4, Shc2, Tbc1d32, Snrpd1, Mup21, Igsf9, Six3, Cby1, Ctxnd1, Rims3, Ubqln4, Gal,
Smtn, Pdcd1, Serp2, Sema5a, Slc39a10, Oprk1, Tfpi, Junb, Otub2, Arhgap42, Pdzk1ip1, Spink13, Flna, Rab4a, Tmem132d, Ltb4r2, Tmprss11a, Eif3e, Spata19, Cripto, Vps26a, L3mbtl1, Or4f15, Sult2a7, Ext1,
Axin2, AW554918, 2900026A02Rik, Sp110, Urah, Ikzf2, Tas2r139, Gprc5d, Cyp2c68, Dpf2, Ahsa2, Hoxa1, Zfp267, Rprd1a, Clcf1, Rbks, Phf6, F13b, Ighv1-69, Mal2, Olfml2a, Chit1, Nr2c2, Vav1, Slc6a6,
Mpeg1, Vmn2r93, Dmrt1, Pxdc1, Slc23a4, Rit1, Slc66a2, Ighj3, Slurp2, Tnni1, Chst8, Adam34, Taf6l, Trnt1, Nanog, Siglec1, Coa6, Snx6, Trim9, Tasl2, Slc22a16, Syt8, Bdnf, Prss42, Fez2,
Gm10490, Scgb2b26, Slc2a3, Aldoart2, Abhd3, Rufy4, Gad1, Nkx2-3, Meis3, Mbd5, Or6c205, Dip2b, Calcr, Ssxa1, Taf15, Septin5, Tmbim1, Erbin, Rps27, Top3b, Gm14410, Pard6b, Odf4, Ddit4l, Safb,
Cimip2b, Tafa1, Hdac4, Ganc, Laptm4b, Riiad1, Serpinf1, Or4f47, Isg20, Tmem203, Slc47a1, Actl10, Depdc5, Capn13, Mrap, Slc35f4, Dio2, Ifi207, Tinag, Pspn, Smg7, Exosc5, Metrn, Igkv14-126, Rdh9,
Hif1a, Ap2a2, Stra6, Krtap31-2, Catsperh, Spata24, Slc39a3, Naa80, Gca, Hdgfl3, BC051142, Pcp4l1, Sult6b1, Otos, Ndufa11, Nup50l, Zfp420, Spef1l, Psmd13, Ndufc1, Krtap5-5, Wdr25, Ms4a13, Fastk, Krtap19-9b,
Tmem19, Akain1, Rps21, Afg2a, Vmn2r90, Tedc2, Slc10a4, Wbp11, Opa3, Txnip, Cbr1b, Comtd1, Anxa1, Cox19, Isy1, Taf9b, Ccdc30, Arpc5, Igf2bp1, Rrp12, Pou2af1, Acbd4, Gm9961, Igkv8-19, Nfkb1,
Mtmr7, Dkk4, Nanp, Or52h2, Pycr2, Akr1d1, Garre1, Ptafr, Nop58, Ttc8, H2az1, Zfp821, Sox1, Begain, D16Ertd472e, Ifitm1, Gucd1, Dbnl, Gm11437, Ogfod2, Slc8b1, Parg, Tram1l1, Gbp10, Dusp5,
Tecta, Ctxnd2, Gdpd4, Uroc1, C130073F10Rik, Snx3, Tmem8b, H2ac21, Or4b1, Tent5a, Cst8, Gcm2, Tg, Morn4, Or8d1, Rabl6, 2310009B15Rik, Or2b28, Pcdhb13, Brinp3, Bst1, Plaa, Ywhab, Aptx, Slc29a1,
Gpr15lg, Pcdhga10, Hhatl, Ugt8a, Gm10720, Sall4, Ndel1, Ccdc97, Gm20479, Mapk6, Psmd6, Kpna1, Ca7, Cfhr4, Tex30, Hira, Mamdc4, Serinc4, Twsg1, Bpifb4, Gfod2, Mllt11, Dctpp1, Egfl8, Erg,
Krt6a, Efna4, Gm42791, BC029722, Cd160, Mymk, Trgv7, Hgh1, Vdac2, Letm2, Pex13, Pdha1, Mrpl36, Mtmr11, Adamts20, Dchs1, Kirrel3, Mdh1, Shb, Adad2, Chpf2, Bmp15, Pacsin1, Mettl25, Zfp598,
Ebi3, Wdr75, S100a6, Pde12, Eps15, Slc31a1, Dtx2, Tdrd3, Vat1, Efna5, Catsperz, 1700067P10Rik, H2ac11, Mms19, Acta1, Adss2, Dtwd2, Sln, Casp12, Trbv12-1, Cul2, Scamp5, Rnf39, Rab5a, Scnn1g,
Aspdh, Nudt6, Ermard, Six1, Speer4d, Ifna9, Ctrc, Dnajb2, Irf3, Per3, Agpat5, Elovl5, Slc22a14, Or13a19, Nxpe5, Rdh14, Fem1c, Mogat1, Stk10, Hmcn2, Rpp38, Mmadhc, Alox12e, Lclat1, Xab2,
Higd1a, Fnbp1, Mup5, Trav7d-4, Cypt1, Coq3, Lnx1, Kctd7, Ugt1a5, Snrnp27, Gosr1, Tmem216, H2-Q1, Pitpnb, Trappc14, Adprhl1, Gm3453, Spire1, Tnfrsf11b, Sh3bgrl3, Pclo, Mmp23, Emb, Cobl, Cdh15,
Hmmr, Wnk1, Snrpd2, Nrdc, Stx7, Pcgf1, Zfp710, Ccdc102a, Zhx1, Smc4, Tpcn1, Rab11fip3, Pmaip1, Il7, Gp1bb, H2az2, Ripor3, Fam53b, Itgb2, Kiss1r, Arf1, Pmm2, Smoc2, Tspan1, Slc22a2,
Pycr3, Bclaf3, Cfd, Cyb561d1, Spata32, Mmgt1, Psme2, Podn, Nck1, Cdk10, Mgat3, Topbp1, Apoo, Chd6, Yeats2, Gnas, Gm42674, Chrng, Dnai2, Pcdhga8, Sntg2, Rbpj, Ppp2r1a, Mapk1ip1, Krtap4-7,
Mrgpra9, Sgms2, Fam107a, Rexo1, Msx1, Pabpc2, Nlrp14, Hgd, Cdca8, Pkd2l2, B3gnt9, Traj38, Pigf, Plcg1, Actrt3, Kcnc2, Tex26, Or5aq7, Nop16, Ifngr2, Laptm4a, Rgs3, Cd300e, Ecm1, Armh3,
Tmem67, Dapp1, Krtap31-1, Rilp, Gm21738, Mobp, Tpcn2, Il6, Tmigd3, Gak, Vmn1r40, Rbl1, Nr1d2, Mcrip2, Ighv1-78, Noct, Umps, Sdf2l1, Aldh1l1, Etnk1, Gm9956, Slc39a13, Casp8, Sars2, Trib1,
Csmd2, Abat, Fam98b, Prdm5, Tm4sf19, Tpm3-rs7, Rpl19, Themis, Gpatch8, Amer3, Mocs1, Atp13a1, Filip1l, Cxxc1, Yipf1, Tspan6, Arl14ep, Rgma, Fbxo44, Tmprss12, Atp13a3, Pigc, Nup155, Gabrg3, Eif4a3,
Pcnp, Or6b6, Papola, Piezo2, Slc25a21, Pla2g4e, Nxnl1, Espnl, Mturn, Colgalt1, Zbtb3, Nr1h4, Gm10392, Pate14, Thbs3, Vmn2r92, Pebp1, Btnl4, Ezh1, Zfp747, Defb38, Frmd7, Arr3, Barx1, Cul4a,
Tectb, Or2aj5, Golga3, Taok2, Or2t44, Vwa5b2, Phyhipl, Coa7, Prap1, Snrpg, Zfp982, 4930596D02Rik, Surf2, Pik3r6, Itpr3, Adamts10, Aven, Rnf227, Ift70a2, Ces2h, Tfb2m, Pde6d, Ugt1a6b, Bpifc, Cdk20,
Kpnb1, P3h2, Cnpy2, Clec2e, Irs2, Hsf3, Pepf, Prdx3, Spsb4, Rap1gap2, Rag2, Calcoco2, Eif5, Gan, Vezt, Tmem191, Snx4, Reep6, Klhl12, Adamts18, Itm2a, Albfm1, Gpr4, Slc6a14, Kcnmb2,
Slc22a22, Micu1, Zbtb35, Dusp1, Grb7, Nlgn1, Mrpl16, Vmn2r107, Zc3h11d, Evc2, Or4c116, Jade2, Mrps34, Them7, Rnf41, Mical3, Pptc7, Ackr1, Duox1, Mpp7, Zfp990, Slirp, Lmod1, Bclaf1, Tubgcp3,
Tmem271rt, Gm19426, Zfp945, Parl, Pls3, Srgn, Lgi2, Synj2bp, Pus1, Tmem235, Trbj2-7, Rnf183, Blm, Rap2b, Tmbim7, Dph6, Sh2d2a, Avl9, Eef2k, Adgre4, Clk1, Top3a, Phka1, Edn3, Sacm1l,
Acad12, Nol7, Yes1, Or52b1, Tmem131l, Pwp2, Agpat3, Dcst1, Rad51ap2, Wdr89, Or1e1f, Rnasel, Il17b, Or8k22, Mob2, Sfrp4, Scamp2, Ints1, Agrp, Perm1, Tbc1d31, Stard7, Tgtp2, Nans, Rbmxl2,
Rnf112, Mtm1, Tspyl1, Dctd, D930048N14Rik, Abca8a, Spata2, Ecd, Zfp638, Prrc2b, Rps6ka5, Leng1, Rusc2, Vamp8, Vwa3b, Rnf217, Phkg1, Mrpl41, Fam227a, Or4c10, Kcnj4, Sox15, Gbp2, Narf, Ube2e2,
Dpp3, Lama1, Gm29394, Slc68a2, Cdh5, Zfp511, Bbs4, Pnkd, Gm28041, Nek1, Or51r1, Lmnb2, Popdc2, Nlrc3, Csnk2a2, Nsrp1, Ube2o, Pyroxd2, Cacna1a, Tmem141, Stk40, Or8d23, P3h3, Otulin, Mfhas1,
Esyt3, Zfp984, Or6b3, Tmc8, Sdr16c6, Scamp1, Dynlt1, Enpp1, Vps33b, Gm10974, Prss3l, A630095N17Rik, Or9r3, Prkcg, Fitm2, Cbln1, Mkrn2, Cgnl1, Ip6k3, Sir2l1, Pttg1ip, Wdr83, Zfp995, Nap1l2, Slc35a4,
Phb1, Il10, Kcnab2, Or1e19, Gm3512, Plscr1, Bmpr1b, Nipal4, Arhgap35, Desi2, Tmem102, Tead2, Nin, Eno3, Itih3, Dsg4, Guca1b, Nfatc2ip, Gsg1l, Bpifb3, Lama5, Rbp4, Lyg1, Zfp874a, Nppa,
Cldn5, Intu, Hsp90aa1, Vcam1, Il1r2, Atp7a, Frmpd4, Rhpn1, Lap3, Cyp11a1, Dnaaf2, Get4, Mrs2, Matr3, Scamp4, Fgb, Tecrl, Pou1f1, Stk35, Zfc3h1, Or10a3m, Ap5z1, Phf8, Rps29, Lama4,
Rab11fip4, Htra1, Stc1, Inip, Pum3, Afdn, Dnah11, Ikbkg, Rbbp9, Fundc1, Trim58, Ap2s1, Iglc2, Urad, Vmn1r217, Nutf2, Mpzl2, Itgb4, Ighv1-85, Siglecl2, Sapcd1, Sema3f, Pold3, Grem1, Armc1,
Heatr9, Ndst1, Slc25a36, Tfap2e, Rbfa, Gm10762, Ccl25, Gys1, Cyp4b1, Mapk1, Pitpnm2, Trim46, Camta1, 2310034G01Rik, Sardh, H2-Ob, Tfap2c, Haghl, Syp, Cd209f, Ipo7, Trappc9, Cacna2d3, Vstm5, Gbp9,
Gipc3, Ahcyl2, Ccdc71, Dcaf13, Iglj4, Ago2, Ppp1r9a, Gh, Adap1, Cd226, Sfrp1, Wfs1, Kcne5, Cc2d1a, Tep1, Ankrd34c, Art1, Ddx50, Ccdc171, Ebp, Dedd2, Bicc1, Babam1, Prkrip1, Ifnar2,
Snta1, Gapt, Krtap13-21, Or51f1e, Etfrf1, Cep97, Zfp991, Iqsec3, Ppm1m, Map3k21, Prss16, Tspan10, Epha7, Nkain3, Amdhd1, Gtf2i, Mrm3, Dbpht2, Klk15, Rpl26, Casd1, Rpl41, Tead3, Cd44, C4bp,
Plbd2, Ptprh, Eif2b4, Fadd, Or1o4, Or4n4b, Bcl2l14, Use1, Ms4a6c, Fam228b, Lzts3, Adrb2, Slc23a3, Cd164, Gsk3a, Smc6, Ndufb5, Stk4, Ercc3, Zbed4, Bpifb1, Tcf19, Vwa8, Ubtd2, Nme3,
Ugp2, Klhdc7b, Bltp1, Dcun1d3, Acsm2, Gm20661, Ier5, Irx1, Aicda, Sgtb, Gulo, Ccpg1, 1700020N01Rik, Plppr1, Large2, Itgb8, Mettl22, Cntnap5c, Or2z9, Pip4k2b, Txndc8, Cul5, Ppp1r3c, Aig1, Mfap2,
Gper1, Fcho2, Ncapd2, Rad54b, Gjc1, Rbm46, Sertad2, Ankle1, Akr1b8, Npy5r, Slamf8, Zfp91, Cisd2, Nox4, Khsrp, Stk3, Shc3, Adrm1b, Lpcat2b, Cryz, 4933430I17Rik, Sytl1, Gm6569, Usp17la, Tgfbr1,
Pacsin3, Hhip, Cyp2j5, Or56b34, Gnat2, Fbrs, Trim47, Pcdhga11, Mrpl50, Hmcn1, Zrsr2, Rps6ka2, Vmp1, Uap1l1, Ldlr, Plpp6, Erich1, Mvp, Lrpap1, Eva1a, Dscc1, Polr1h, Rps11, Rnf7, Or8k32,
Kcna4, Cntrl, Rpl4, Stab2, Trps1, Tspan18, Igkv12-89, Esp34, Ighv3-4, Psmd3, H2bc9, Tomm20l, Lpxn, Asb17, Socs4, Fam89a, Fnbp1l, Afp, Selp, Il17ra, Xpo7, Rcn2, Dhx30, Ythdc2, Hnrnpa1,
Cidec, Anapc7, Nfkbid, H2bc21, Polr1b, Ankdd1b, Cabp2, Tesl2, Slc6a2, Srcin1, Or5d46, Spmap2, Ptp4a3, Cenpx, Gm20671, Dgki, Luc7l3, Cep162, Wdr3, Ift80, Sh3bp5l, Hoxb5, Olr1, Gfpt1, Aga,
Dnah7a, Nrxn3, Arl5c, Gm28919, Pccb, Osbpl3, Or8g34, Utf1, Cdin1, Gm42669, Atp2a2, Ebna1bp2, Akna, Pmp2, Igfbp5, Or8b1c, Pcyt1b, Rpl39, Ppp1r3g, Nrxn2, Rps6kc1, Ide, Tusc3, Ap4m1, Or52z15,
Niban3, Sco2, Pltp, Zswim9, Hes6, Slc41a2, Lpgat1, Gm28044, Morn3, Rhoh, Lrrfip1, Socs3, Mkks, Tfap2b, Cyp2s1, Mfn1, Wdr5, Pitpnc1, Ppp1r3d, Serpina3g, Slc26a7, Bend7, Erg28, Cfap206, D2hgdh,
Tomm22, Nup93, Vmn2r80, Rps9, Gm7008, Vmn2r24, Pm20d1, Tpbg, Pkdcc, Dnlz, Dhrs3, Or2y1b, Aste1, Spata21, Setbp1, Smim9, Gja5, Sirt2, Palld, Tor1aip2, Or6e1, Fgfr2, Prr15l, Usp22, Or4p19,
Gmds, Tdp1, Psmb2, Cgrrf1, Hoxa5, Rela, Glipr2, Vps36, Lpar3, Yod1, H1f0, Cnnm4, Tmsb15l, Nrcam, Boc, Tln1, Tanc2, Pqbp1, Them6, Gpn3, Arl13b, Ppp4r4, Cyth4, Tex46, Or8i2,
Ltbp4, Galnt12, Casp2, Trav17, Ctns, Fastkd5, Clptm1, Nfil3, Cdca3, Slc32a1, Terf2ip, H2bc1, Ly6g2, Nptn, Tnfrsf19, Ski, Uba7, Papss2, Sod1, Gm527, Usp8, Ube2l6, Tmem255a, Dtnb, Frg2f1,
Plxnb1, Espl1, Col3a1, Fxyd5, Sf3b1, Gm3604, Flt3l, Slc9b1, Gm5111, Fbxo17, Hmx3, Esp16, Gpc1, Fbxo25, Rcsd1, Dnajc9, Apoc4, Tmem175, Sra1, Pvr, Ppp1r9b, Mpp3, E130114P18Rik, Ovol3, Cpa1,
Bnip3, Tfip11, Tulp3, Tmem72, Brd1, Txlnb, Tmem91, S100g, Nefl, Myc, Or5j3, Stk32c, Ly6d, Selenbp1, Gtf3c1, Kat6b, Spo11, Mtap, Tjp1, Cystm1, Qrfprl, Syce1l, Spata31f3, Or9m1b, Scap,
Klhl25, Ppp3cb, Rhebl1, Rbm41, Bglap2, Or11m3, Ankrd40cl, Pbdc1, Egr4, Exoc6b, Pi4k2b, Ppp1r2, Tmem247, Sec24c, Dync2li1, Daglb, Dcun1d1, Fam161b, Gna11, Stx8, Fat4, Dctn1, Acot13, Gabra2, Nisch,
Galnt1, Mtx3, Tnip3, Ubqln2, Igf2bp2, Mga, Dynlrb1, Mrps12, Cyp2a22, Dsp, Aldh18a1, Slco3a1, Adnp2, Ahnak2, H2-T24, Lpin1, Haus6, Gng13, Srfbp1, C1qc, Vmn2r19, Kcnd3, Polr1e, Phf20l1, Prrt1b,
Pak2, Bivm, Gstp1, Ccz1, Yif1b, Cdh6, Pigz, Fcer1g, Clrn3, Lgals3bp, Cyp2j13, Usp36, Il7r, Ube2g2, Trbj1-7, Kank2, Myo1c, Zfp804a, Or52h7, Znhit6, Rhd, Trex1, Ddr1, Nrg1, Mov10,
Cpeb2, Med14, Rgr, Cdh23, Eeig2, Ctsh, Vwa7, Il1r1, Scn1b, Sim2, Cdsn, Pde2a, Cer1, Stra6l, Sik2, Grid2, Shfl, Gpr108, Cd46, Inhbe, Myrf, Mtnd3, Tmem9b, Or4c124, Gpr150,
Serpinb6c, Kif9, Hs3st6, Acvr2a, Or4c118, Fars2, Pgpep1, Ccnjl, Ubash3b, Pmch, Sfmbt2, Rab3c, Med12l, Cd164l2, Fam114a2, Zfp354a, Parp11, Zbbx, Or5h18, Scpep1, Ppargc1b, Shf, Rgs13, Dnajc12, Rpl28,
Pgls, Hcfc1r1, Ankrd46, Akr1b7, Rbms3, Gpr180, Barx2, Pot1a, Npffr1, Zfp712, Atad1, Ccdc73, Rasgrp4, Tm7sf2, Ndufa6, Vdac3, Eif4g3, Rflna, Hspa13, Txlna, Relt, Adap2, Gm13547, Dlec1, Trim52,
Prss39, Slc35b4, Ksr1, Fuca2, Fosl2, Calhm3, Slc60a1, Zfp69, Ms4a4c, Smc1b, Cdc42ep1, Or5w8, Mical1, Adamts8, Pfn1, Invs, Vmn2r102, Hmgn5, Fam193b, Rlim, Agpat1, Hapln4, Asb13, Nid2, Zik1,
Sgcd, Gramd2b, Txnl4b, Zc3h6, Tedc1, Fasl, Tbc1d12, Tll2, Plau, Ei24, Tmem232, Fbxo28, Nat8f7, Or4a39, Flrt3, Tfeb, Zfp961, Zscan12, Fads1, Ube2u, Adamtsl3, Aktip, Boll, Ccsap, Pcdha10,
Tbc1d16, Fam241a, Serinc5, Gramd1a, Duoxa2, Ascc3, Ppcdc, Thsd7a, Or13c7b, Clec4f, Bsg, Kng1, Kctd9, Ndufb9, Mgat4e, 1700025C18Rik, Slc2a8, Kncn, Fads2, Cdc16, Padi3, Recql5, Otud3, Itgax, Naip1,
Sart1, Ugt1a9, 4933428G20Rik, Hoxb3, R3hcc1l, Ap1s1, Gpr176, Sectm1a, Hsp90ab1, Prmt8, Ube2fb, Bnip2, Dgat1, Igsf3, Anxa6, Baz2b, Lrrc1, Arl16, Tcl1, Kctd11, Matn1, Selenoo, Zfp791, Spp2, Dnah1,
Slfnl1, Bod1, Zdhhc5, Kcne2, Cox20, Zfp62, Rslcan18, Pitpnm1, Cnksr3, Krtap15-1, Ccdc69, Elf1, Mbnl3, Zwilch, Jmjd1c, Tmem169, Cntfr, Zfp868, Ang2, Nefh, Sumf1, Bcar3, Supt4a, Msra, Nup54,
Fbxo38, Lztfl1, Ikbke, Grhpr, Plppr5, 1810065E05Rik, Lrrd1, 1700028J19Rik, Rplp2, Adcy2, Gm5591, Slx9, Dnmbp, Zdhhc23, Pnrc1, Cpped1, Psapl1, Omp, Lrrc25, Ca6, Ces5a, Nifk, Yme1l1, Pafah1b2, Alkal1,
Celsr1, Abca9, 4933414I15Rik, Thap2, Vti1a, Cep95, Osbpl7, Hectd4, Sp2, Cybb, Thoc1, Lao1, Slc16a14, Cd70, Sdc3, Tektl1, Gpd2, Btbd7, Mboat1, Sppl3, Tgfb2, Ccdc71l, Iars2, Plekhs1, Samd13

Transcription factor: Ctcf (CCCTC-binding factor)
